Organism: Canis lupus familiaris
Source: Gene Ontology annotations
Aspect: biological process
Evidence codes: IBA biological aspect of ancestor; IEA electronic annotation

Genes annotated directly (2):
- CORO2B (coronin 2B): involved in, IBA
- CTTN (cortactin): involved in, IBA

Genes annotated directly: involved in, IEA (9):
- ACTN2 (actinin alpha 2)
- ACTN3 (actinin alpha 3)
- CDH11 (cadherin 11)
- FERMT2 (FERM domain containing kindlin 2)
- PIP5K1A (phosphatidylinositol-4-phosphate 5-kinase type 1 alpha)
- RCC2 (regulator of chromosome condensation 2)
- RHOD (ras homolog family member D)
- TAOK2 (TAO kinase 2)
- WHAMM (WASP homolog associated with actin, golgi membranes and microtubules)

GO term: focal adhesion assembly
The aggregation and bonding together of a set of components to form a focal adhesion, a complex of intracellular signaling and structural proteins that provides a structural link between the internal actin cytoskeleton and the ECM, and also function as a locus of signal transduction activity.
Identifier: GO:0048041
Parent terms: is a cell-substrate junction assembly; part of cell-matrix adhesion
